WHIM syndrome 2
Homo sapiens, GenCC gene-disease validity submissions

Identifier: MONDO:0030374

Genes (1):
- CXCR2 (C-X-C motif chemokine receptor 2): strong (autosomal recessive, Labcorp Genetics (formerly Invitae)) PMID:8036519 PMID:11714818
